Organism: Homo sapiens
Source: Harmonizome dataset GO Biological Process Annotations 2015
Set type: biological process

Genes (7):
ZP4, ZP3, ASTL, OVGP1, SPINK13, TPST2, ZP2

Gene set: negative regulation of fertilization
Any process that decreases the rate, frequency or extent of fertilization. Fertilization is the union of gametes of opposite sexes during the process of sexual reproduction to form a zygote. It involves the fusion of the gametic nuclei (karyogamy) and cytoplasm (plasmogamy). (Gene Ontology, GO_0060467)
Link: http://amigo.geneontology.org/amigo/term/GO:0060467
